Organism: Homo sapiens
Source: ChEA3 tissue library, cervix
Content: genes co-expressed with the factor in samples of this tissue

Co-expressed genes (300):
QTRT1, ARHGAP39, TYSND1, ESRP2, PKD1P6, POLR3E, UBAP1L, MAN2C1, TRIM65, SLC35H1, RECQL5, SLC7A6, RNF207, CLCN2, KAT2A, PCED1A, OGFOD3, CCDC57, RP11-315D16.2, GOLGA8A, ZFYVE27, MZF1, CPNE7, TRAIP, PASK,
GOLGA8B, TOP3B, FBF1, GRIPAP1, RDH13, NOP56, DDX12P, MYBBP1A, PFAS, RNF215, CAD, SPPL2B, ACBD4, PPRC1, ACAD9, GIGYF1, PARP6, GTPBP2, RP11-22B23.1, AC138969.4, NFATC2IP, IDUA, KCNAB3, NPEPL1, DDX11,
DDX39B, MAU2, SLC46A1, RAD51D, NPIPA1, BBS1, DPH7, COL4A5, PLEKHG4, ACADVL, TMEM44, MLLT6, NCKAP5L, GSTT1, CLUH, MRI1, TRAPPC12, PGGHG, TAF6L, WASH3P, THSD4, PLA2G6, RNF31, WDR27, ADGB,
WASH7P, CATSPER2, RP11-958N24.1, WDR13, MNT, CCNL2, CASP2, E2F2, SOX13, TNPO2, ILF3, SH3GLB2, ANKS3, ATG16L2, MAPK8IP3, ENGASE, DBF4B, RP4-583P15.15, PHF8, ENOSF1, OBSCN, NPLOC4, PPIL2, CHKB, HSF4,
CAMKK1, MRM1, MPP3, ARHGEF4, PHF12, NOP2, SLC35E4, GOLGA2P7, BRF1, TRMU, SACK1G, RP11-468E2.4, CCDC142, PPM1F, CUL9, SLC29A2, TCTN1, RCCD1, KIAA0753, MTG1, WDPCP, POTEI, DPP7, LAMA5, GTPBP1,
NPDC1, C2CD2L, SGSH, HTN1, ADAMTS13, SPRN, GSG1, ZNF692, NBR2, CENPT, MYO19, GAA, PKD1P1, SLC16A13, YY2, MAN2A2, SLC12A4, LIME1, WASH6P, NPIPB6, RGL4, WDR45, FANCA, PRR5, CFAP54,
TMUB2, CH17-431G21.1, WASH2P, KIFC2, PILRB, CDK10, PRRC2B, INPP5K, QPCTL, PYCR2, OGT, L3MBTL1, SNAPC4, ASXL1, POLE, FAM156A, MOV10, CIRBP, TMEM80, KCNC4, TELO2, RP11-823P9.3, CDK5RAP3, NEDD4, NR2C2,
AC093838.4, SHISA9, MLXIP, ALDH5A1, TRIM27, KATNIP, CPSF1, AKAP5, IGF1R, HEMK1, DERL3, NISCH, QSOX2, GLB1L2, CSGALNACT1, CSNK1D, SETD1B, SUPT7L, NBEAL2, GGA1, FKBP11, PPP2R3B, SRP72P2, FNBP4, HLCS,
PKD1, KPNA5, ZNRF3, ABCC10, SMYD4, SYVN1, AKT2, TUBGCP5, NDOR1, TBC1D10C, FSIP2, TUBGCP4, MRPS25, HEXD, RGL3, OBSL1, FBXO46, CDRT4, HPS4, CYSLTR1, NUP85, SLMAP, RTL10, ZNF670-ZNF695, NPHP4,
SMPD4, CHDH, MSH5, SLC35E1, RBM33, TMEM45A, TAMM41, MARCHF9, KCNK5, RBSN, ZFYVE26, ASPSCR1, ASB3, TAFAZZIN, BLTP3A, ATP13A1, GATD1, ANKMY1, SCAMP4, ZNF446, DENND4B, TMEM63A, DGCR8, ZNF696, MARS1,
NEIL1, SYT17, TPCN1, RAI1, PANK4, ASTN2, HM13, CSPP1, ATP9B, STAMBPL1, P4HTM, LCN12, APBB3, RBMX, HOXC11, CDAN1, GSE1, FAM193B, CMTM4, MSTO1, CPSF7, DCAF8, DPH1, PRDM15, SLC5A6,
LAMC3, LRRC45, ENTPD5, CLBA1, MAVS, SLC19A1, RP11-1212A22.1, FTO, AMBRA1, KMT2D, PERM1, DHX34, SNX18P1Y, GTPBP3, NAXD, DMWD, VARS2, ITPR3, TRIM66, PAN2, PTCD2, RP11-552F3.12, FAM120C, FUS, CLCN7

Transcription factor: ZNF783 (zinc finger protein 783)
